microRNA set: BTN3A1
Species: Homo sapiens
Database: miEAA, miRTarBase mature

microRNAs (8):
- hsa-miR-106b-5p
- hsa-miR-17-5p
- hsa-miR-20a-5p
- hsa-miR-20b-5p
- hsa-miR-324-5p
- hsa-miR-335-5p
- hsa-miR-519d-3p
- hsa-miR-93-5p
